# bronchopneumonia

Organism: Rattus norvegicus
Source: Rat Genome Database disease ontology annotations
Evidence codes: ISO sequence orthology

A pneumonia involving inflammation of lungs that begins in the terminal bronchioles, which become clogged with thick mucus that forms consolidated patches in adjacent lobules. It is caused by bacteria and viruses.

Genes annotated directly (3):
- Ccl5 (C-C motif chemokine ligand 5): ISO PMID:20350425
- Cxcr2 (C-X-C motif chemokine receptor 2): disease progression, ISO PMID:21356370
- Mbl2 (mannose binding lectin 2): ISO PMID:19804807

Identifier: DOID:12375
Synonyms: Bronchial Pneumonia; Bronchial Pneumonias; Bronchopneumonias; chest infection - bronchopneumonia; lobular pneumonia
Parent terms: is a bronchial disease; is a pneumonia
